Gene set: colostrum
Species: Homo sapiens
Database: Harmonizome dataset GeneRIF Biological Term Annotations
Set type: biological term
Association: gene-biological term associations from literature-supported statements describing functions of genes
Measurement: association by literature curation

Genes (23):
ADCYAP1, ADIPOQ, APLN, ARG2, CLDN2, CLEC7A, DEFB1, ECM1, GHRL, GRK4, IL10, IL1B, IL4, IL6, LEP, LTF, MAPK1, MAPK3, NUCB2, PTN, PTX3, TGFB1, TNF
